golgi lumen
Homo sapiens, Harmonizome dataset COMPARTMENTS Curated Protein Localization Evidence Scores

The volume enclosed by the membranes of any cisterna or subcompartment of the Golgi apparatus, including the cis- and trans-Golgi networks. (Gene Ontology, GO_0005796)

Set type: cellular component
Association: protein-cellular component associations by integrating evidence from manual literature curation
Measurement: association by literature curation

Genes (86):
- RAB33B (RAB33B, member RAS oncogene family)
- AGRP (agouti related neuropeptide)
- ZG16 (zymogen granule protein 16)
- F7 (coagulation factor VII)
- F9 (coagulation factor IX)
- INS (insulin)
- LUM (lumican)
- MUC21 (mucin 21, cell surface associated)
- MUC20 (mucin 20, cell surface associated)
- GOLIM4 (golgi integral membrane protein 4)
- F2 (coagulation factor II, thrombin)
- SDC3 (syndecan 3)
- SDC2 (syndecan 2)
- SDC4 (syndecan 4)
- ACAN (aggrecan)
- MMP14 (matrix metallopeptidase 14)
- MMP16 (matrix metallopeptidase 16)
- MMP11 (matrix metallopeptidase 11)
- WNT5B (Wnt family member 5B)
- WNT5A (Wnt family member 5A)
- SDC1 (syndecan 1)
- OGN (osteoglycin)
- TGFB1 (transforming growth factor beta 1)
- MUC5B (mucin 5B, oligomeric mucus/gel-forming)
- PPIL2 (peptidylprolyl isomerase like 2)
- FURIN (furin, paired basic amino acid cleaving enzyme)
- MUC3A (mucin 3A, cell surface associated)
- PROZ (protein Z, vitamin K dependent plasma glycoprotein)
- PROC (protein C, inactivator of coagulation factors Va and VIIIa)
- FMOD (fibromodulin)
- BCAN (brevican)
- BGN (biglycan)
- GAS6 (growth arrest specific 6)
- DEFB1 (defensin beta 1)
- WNT3A (Wnt family member 3A)
- MUC2 (mucin 2, oligomeric mucus/gel-forming)
- MUC1 (mucin 1, cell surface associated)
- MUC6 (mucin 6, oligomeric mucus/gel-forming (gene/pseudogene))
- PRELP (proline and arginine rich end leucine rich repeat protein)
- DEFB103B (defensin beta 103B)
- DEFB103A (defensin beta 103A)
- NCAN (neurocan)
- VCAN (versican)
- AGRN (agrin)
- WNT3 (Wnt family member 3)
- GPC6 (glypican 6)
- DCN (decorin)
- DEFA1B (defensin alpha 1B)
- DEFA6 (defensin alpha 6)
- DEFA4 (defensin alpha 4)
- DEFA3 (defensin alpha 3)
- DEFA1 (defensin alpha 1)
- PROS1 (protein S)
- GPC5 (glypican 5)
- GPC4 (glypican 4)
- WNT1 (Wnt family member 1)
- WNT6 (Wnt family member 6)
- WNT4 (Wnt family member 4)
- PCSK6 (proprotein convertase subtilisin/kexin type 6)
- PCSK5 (proprotein convertase subtilisin/kexin type 5)
- GPC1 (glypican 1)
- GPC2 (glypican 2)
- GPC3 (glypican 3)
- MUC7 (mucin 7, secreted)
- MUC4 (mucin 4, cell surface associated)
- SOD3 (superoxide dismutase 3)
- HSPG2 (heparan sulfate proteoglycan 2)
- DEFB4A (defensin beta 4A)
- F10 (coagulation factor X)
- KERA (keratocan)
- NGF (nerve growth factor)
- HS3ST1 (heparan sulfate-glucosamine 3-sulfotransferase 1)
- OMD (osteomodulin)
- CSPG4 (chondroitin sulfate proteoglycan 4)
- MUCL1 (mucin like 1)
- WNT7B (Wnt family member 7B)
- WNT7A (Wnt family member 7A)
- MUC19 (mucin 19, oligomeric (gene/pseudogene))
- MUC17 (mucin 17, cell surface associated)
- DEFA5 (defensin alpha 5)
- MUC16 (mucin 16, cell surface associated)
- MUC15 (mucin 15, cell surface associated)
- MUC13 (mucin 13, cell surface associated)
- MUC12 (mucin 12, cell surface associated)
- CSPG5 (chondroitin sulfate proteoglycan 5)
- SDF4 (stromal cell derived factor 4)
